Influenza A virus (A/turkey/Ireland/1378/1983(H5N8)): curated Gene Ontology annotations
Source: UniProt-GOA
Evidence codes: ISS sequence or structural similarity

host cell cytoplasm (cellular component, GO:0030430)
- PA (Protein PA-X): located in, ISS

host cell nucleus (cellular component, GO:0042025)
- PA: located in, ISS
